Organism: Homo sapiens
Source: GenCC gene-disease validity submissions

Genes (1):
- ZNF462 (zinc finger protein 462): moderate (autosomal dominant, Ambry Genetics); definitive (autosomal dominant, ClinGen) PMID:19111535 PMID:27621227; definitive (autosomal dominant, Illumina) PMID:19111535 PMID:27621227; strong (autosomal dominant, Labcorp Genetics (formerly Invitae)) PMID:28513610; 3 more

Disease: Weiss-Kruszka syndrome
Identifier: MONDO:0032836
